Organism: Homo sapiens
Source: DisGeNET, all sources
Class: Pathologic Function

Score 0.3 or more (110):
- ACACA (acetyl-CoA carboxylase alpha)
- ACADS (acyl-CoA dehydrogenase short chain)
- ACLY (ATP citrate lyase)
- ADRA2C (adrenoceptor alpha 2C)
- ADRB1 (adrenoceptor beta 1)
- ADRB3 (adrenoceptor beta 3)
- GRK2 (G protein-coupled receptor kinase 2)
- AGT (angiotensinogen)
- AGTR1 (angiotensin II receptor type 1)
- ALB (albumin)
- APCS (amyloid P component, serum)
- APOC1 (apolipoprotein C1)
- ATP1A3 (ATPase Na+/K+ transporting subunit alpha 3)
- ATP2A1 (ATPase sarcoplasmic/endoplasmic reticulum Ca2+ transporting 1)
- ATP2A2 (ATPase sarcoplasmic/endoplasmic reticulum Ca2+ transporting 2)
- AVP (arginine vasopressin)
- AVPR2 (arginine vasopressin receptor 2)
- CAT (catalase)
- CIDEA (cell death inducing DFFA like effector a)
- CRP (C-reactive protein)
- CS (citrate synthase)
- CSF2 (colony stimulating factor 2)
- CSF3 (colony stimulating factor 3)
- CCN2 (cellular communication network factor 2)
- CYBB (cytochrome b-245 beta chain)
- ACE (angiotensin I converting enzyme)
- CFD (complement factor D)
- EDN1 (endothelin 1)
- EDNRA (endothelin receptor type A)
- EDNRB (endothelin receptor type B)
- EPHX2 (epoxide hydrolase 2)
- FASN (fatty acid synthase)
- GATM (glycine amidinotransferase)
- GCG (glucagon)
- MSTN (myostatin)
- GPX4 (glutathione peroxidase 4)
- CXCL2 (C-X-C motif chemokine ligand 2)
- GSK3B (glycogen synthase kinase 3 beta)
- NRG1 (neuregulin 1)
- HIF1A (hypoxia inducible factor 1 subunit alpha)
- HMOX1 (heme oxygenase 1)
- HSPB1 (heat shock protein family B (small) member 1)
- HTR2B (5-hydroxytryptamine receptor 2B)
- IFNG (interferon gamma)
- IL1B (interleukin 1 beta)
- IL6 (interleukin 6)
- CXCL8 (C-X-C motif chemokine ligand 8)
- INS (insulin)
- ITGB1 (integrin subunit beta 1)
- NR3C2 (nuclear receptor subfamily 3 group C member 2)
- NFE2L2 (NFE2 like bZIP transcription factor 2)
- NOS2 (nitric oxide synthase 2)
- NOS3 (nitric oxide synthase 3)
- NPPA (natriuretic peptide A)
- NPPB (natriuretic peptide B)
- NPR1 (natriuretic peptide receptor 1)
- OLR1 (oxidized low density lipoprotein receptor 1)
- PEBP1 (phosphatidylethanolamine binding protein 1)
- SERPINE1 (serpin family E member 1)
- PCK1 (phosphoenolpyruvate carboxykinase 1)
- PDGFRA (platelet derived growth factor receptor alpha)
- PDPK1 (3-phosphoinositide dependent protein kinase 1)
- PIK3CG (phosphatidylinositol-4,5-bisphosphate 3-kinase catalytic subunit gamma)
- PLAT (plasminogen activator, tissue type)
- POMC (proopiomelanocortin)
- PON1 (paraoxonase 1)
- PPARG (peroxisome proliferator activated receptor gamma)
- PPP1R1A (protein phosphatase 1 regulatory inhibitor subunit 1A)
- PRKAR2B (protein kinase cAMP-dependent type II regulatory subunit beta)
- MAP2K7 (mitogen-activated protein kinase kinase 7)
- PRL (prolactin)
- PTH (parathyroid hormone)
- PTGS1 (prostaglandin-endoperoxide synthase 1)
- PTGS2 (prostaglandin-endoperoxide synthase 2)
- RAC1 (Rac family small GTPase 1)
- RBP4 (retinol binding protein 4)
- REN (renin)
- CCL2 (C-C motif chemokine ligand 2)
- SLC9A1 (solute carrier family 9 member A1)
- SOD1 (superoxide dismutase 1)
- SOD2 (superoxide dismutase 2)
- SOD3 (superoxide dismutase 3)
- SOX4 (SRY-box transcription factor 4)
- TLR2 (toll like receptor 2)
- TNF (tumor necrosis factor)
- TNFRSF1A (TNF receptor superfamily member 1A)
- TNNT2 (troponin T2, cardiac type)
- UCP1 (uncoupling protein 1)
- VEGFA (vascular endothelial growth factor A)
- VWF (von Willebrand factor)
- XDH (xanthine dehydrogenase)
- NRIP1 (nuclear receptor interacting protein 1)
- ADIPOQ (adiponectin, C1Q and collagen domain containing)
- HAND2 (heart and neural crest derivatives expressed 2)
- ROCK2 (Rho associated coiled-coil containing protein kinase 2)
- GDF15 (growth differentiation factor 15)
- FBLN5 (fibulin 5)
- PPARGC1A (PPARG coactivator 1 alpha)
- DSTN (destrin, actin depolymerizing factor)
- SIRT1 (sirtuin 1)
- BAMBI (BMP and activin membrane bound inhibitor)
- NOX1 (NADPH oxidase 1)
- NOX4 (NADPH oxidase 4)
- GHRL (ghrelin and obestatin prepropeptide)
- RETN (resistin)
- TBX20 (T-box transcription factor 20)
- ELOVL6 (ELOVL fatty acid elongase 6)
- FIP1L1 (factor interacting with PAPOLA and CPSF1)
- KAT8 (lysine acetyltransferase 8)
- UCN2 (urocortin 2)

Score 0.1 to 0.3 (3):
SCD TP53 TUBB

Disease: Heart Decompensation
UMLS: C1961112
